# PMC6549747 F1

Organism: Homo sapiens
Source: Enrichr library PFOCR Pathways 2023
Set type: genes read from a pathway figure of a published paper
Resource: https://pfocr.wikipathways.org/

Genes (9):
- LRP5 (LDL receptor related protein 5)
- GRB2 (growth factor receptor bound protein 2)
- IGF1R (insulin like growth factor 1 receptor)
- LRP6 (LDL receptor related protein 6)
- EGFR (epidermal growth factor receptor)
- FGFR1 (fibroblast growth factor receptor 1)
- KIT (KIT proto-oncogene, receptor tyrosine kinase)
- APC (APC regulator of Wnt signaling pathway)
- MTOR (mechanistic target of rapamycin kinase)

Study: PMC6549747
